# female genitalia development

Organism: Caenorhabditis elegans
Source: Gene Ontology annotations
Aspect: biological process
Evidence codes: IMP mutant phenotype

The process whose specific outcome is the progression of the female genitalia over time, from formation to the mature structure.

Genes annotated directly (1):
- evl-20 (ADP-ribosylation factor-like protein 2): involved in, IMP PMID:12015966

Identifier: GO:0030540
Synonyms: female genital development
Parent terms: is a genitalia development; part of female sex differentiation
